GO term: steroid hydroxylase activity
Species: Bos taurus
Database: Gene Ontology annotations
Description: Catalysis of the formation of a hydroxyl group on a steroid by incorporation of oxygen from O2.
Identifier: GO:0008395
Synonyms: steroid monooxygenase activity
Parent terms: is a monooxygenase activity
Child terms with annotated genes: steroid 11-beta-monooxygenase activity (3); steroid 17-alpha-monooxygenase activity (5); steroid 21-monooxygenase activity (2); cholesterol monooxygenase (side-chain-cleaving) activity (1); steroid 7-alpha-hydroxylase activity (3); sterol 12-alpha-hydroxylase activity (1); vitamin D 25-hydroxylase activity (2); cholesterol 26-hydroxylase activity (1); testosterone 6-beta-hydroxylase activity (2); vitamin D 24-hydroxylase activity (2); estrogen 16-alpha-hydroxylase activity (3); estrogen 2-hydroxylase activity (3)
Aspect: molecular function
Evidence codes: IBA biological aspect of ancestor; IEA electronic annotation; ISS sequence or structural similarity

Genes annotated directly (3):
- CYP46A1 (cytochrome P450 family 46 subfamily A member 1): enables, IEA
- CYP19A1 (cytochrome P450 family 19 subfamily A member 1): enables, IEA
- CYP21A2 (cytochrome P450 family 21 subfamily A member 2): enables, ISS

Genes annotated directly: enables, IBA (4):
- CYP1A1 (cytochrome P450 family 1 subfamily A member 1)
- CYP1A2 (cytochrome P450 family 1 subfamily A member 2)
- CYP1B1 (cytochrome P450 family 1 subfamily B member 1)
- CYP2U1 (cytochrome P450 family 2 subfamily U member 1)

Further genes annotated to more specific terms (16):
CYP11A1, CYP11B1, CYP17A1, CYP24A1, CYP27A1, CYP2R1, CYP39A1, CYP3A24, CYP3A28, CYP7A1, CYP7B1, CYP8B1, F1MU47, G3X6I9, LOC132342070, LOC787628
